killing of cells of another organism
Homo sapiens, Gene Ontology annotations

Any process in an organism that results in the killing of cells of another organism, including in some cases the death of the other organism. Killing here refers to the induction of death in one cell by another cell, not cell-autonomous death due to internal or other environmental conditions.

Identifier: GO:0031640
Synonyms: killing of cells of other organism
Parent terms: is a cell killing; is a disruption of cell in another organism
Child terms with annotated genes: cytolysis in another organism (7); neutrophil-mediated killing of symbiont cell (9)
Aspect: biological process
Evidence codes: IBA biological aspect of ancestor; IDA direct assay; IEA electronic annotation; IMP mutant phenotype

Genes annotated directly (72):
- C5 (complement C5): involved in, IDA PMID:30552328
- C6 (complement C6): involved in, IDA PMID:30552328; IEA
- C7 (complement C7): involved in, IDA PMID:30552328; IEA
- C8A (complement C8 alpha chain): involved in, IDA PMID:30552328; IEA
- C8B (complement C8 beta chain): involved in, IDA PMID:30552328; IEA
- C8G (complement C8 gamma chain): involved in, IDA PMID:30552328
- C9 (complement C9): involved in, IDA PMID:30552328; IEA
- CCL1 (C-C motif chemokine ligand 1): involved in, IDA in interaction with taxon 1280 PMID:12949249; IDA in interaction with taxon 562 PMID:12949249
- CCL11 (C-C motif chemokine ligand 11): involved in, IDA in interaction with taxon 1280 PMID:12949249; IDA in interaction with taxon 562 PMID:12949249
- CCL13 (C-C motif chemokine ligand 13): involved in, IDA in interaction with taxon 562 PMID:12949249
- CCL17 (C-C motif chemokine ligand 17): involved in, IDA in interaction with taxon 1280 PMID:12949249; IDA in interaction with taxon 562 PMID:12949249
- CCL18 (C-C motif chemokine ligand 18): involved in, IDA in interaction with taxon 1280 PMID:12949249; IDA in interaction with taxon 562 PMID:12949249
- CCL19 (C-C motif chemokine ligand 19): involved in, IDA in interaction with taxon 562 PMID:12949249
- CCL20 (C-C motif chemokine ligand 20): involved in, IDA in interaction with taxon 1280 PMID:12949249; IDA in interaction with taxon 1314 PMID:12949249; IDA in interaction with taxon 1352 PMID:12949249; IDA in interaction with taxon 208964 PMID:12949249; 7 more
- CCL21 (C-C motif chemokine ligand 21): involved in, IDA in interaction with taxon 1280 PMID:12949249; IDA in interaction with taxon 562 PMID:12949249
- CCL22 (C-C motif chemokine ligand 22): involved in, IDA in interaction with taxon 1280 PMID:12949249; IDA in interaction with taxon 562 PMID:12949249
- CCL25 (C-C motif chemokine ligand 25): involved in, IDA in interaction with taxon 1280 PMID:12949249; IDA in interaction with taxon 562 PMID:12949249
- CCL27 (C-C motif chemokine ligand 27): involved in, IDA in interaction with taxon 562 PMID:19109182
- CCL28 (C-C motif chemokine ligand 28): involved in, IMP in interaction with taxon 1257041 PMID:12538707; IMP in interaction with taxon 1280 PMID:12538707; IMP in interaction with taxon 1314 PMID:12538707; IMP in interaction with taxon 287 PMID:12538707; 2 more
- CCL8 (C-C motif chemokine ligand 8): involved in, IDA in interaction with taxon 562 PMID:12949249
- CST11 (cystatin 11): involved in, IDA in interaction with taxon 562 PMID:12072414
- CXCL1 (C-X-C motif chemokine ligand 1): involved in, IDA in interaction with taxon 1280 PMID:12949249; IDA in interaction with taxon 562 PMID:12949249
- CXCL10 (C-X-C motif chemokine ligand 10): involved in, IDA in interaction with taxon 1280 PMID:12949249; IDA in interaction with taxon 562 PMID:12949249
- CXCL11 (C-X-C motif chemokine ligand 11): involved in, IDA in interaction with taxon 1280 PMID:12949249; IDA in interaction with taxon 562 PMID:12949249
- CXCL12 (C-X-C motif chemokine ligand 12): involved in, IDA in interaction with taxon 1280 PMID:12949249; IDA in interaction with taxon 562 PMID:12949249
- CXCL13 (C-X-C motif chemokine ligand 13): involved in, IDA in interaction with taxon 1280 PMID:12949249; IDA in interaction with taxon 562 PMID:12949249
- CXCL14 (C-X-C motif chemokine ligand 14): involved in, IDA in interaction with taxon 1280 PMID:12949249; IDA in interaction with taxon 562 PMID:12949249; IDA in interaction with taxon 1280 PMID:19109182; IDA in interaction with taxon 5476 PMID:19109182; 1 more
- CXCL2 (C-X-C motif chemokine ligand 2): involved in, IDA in interaction with taxon 1280 PMID:12949249; IDA in interaction with taxon 562 PMID:12949249
- CXCL3 (C-X-C motif chemokine ligand 3): involved in, IDA in interaction with taxon 1280 PMID:12949249; IDA in interaction with taxon 562 PMID:12949249
- CXCL8 (C-X-C motif chemokine ligand 8): involved in, IDA in interaction with taxon 562 PMID:19109182
- CXCL9 (C-X-C motif chemokine ligand 9): involved in, IDA in interaction with taxon 1280 PMID:12949249; IDA in interaction with taxon 562 PMID:12949249
- DCD (dermcidin): involved in, IMP in interaction with taxon 1280 PMID:11694882; IMP in interaction with taxon 1352 PMID:11694882; IMP in interaction with taxon 5476 PMID:11694882; IMP in interaction with taxon 562 PMID:11694882; 1 more
- DEFA1 (defensin alpha 1): involved in, IDA in interaction with taxon 1028307 PMID:15616305; IDA in interaction with taxon 1280 PMID:15616305; IDA in interaction with taxon 1322345 PMID:15616305; IDA in interaction with taxon 46170 PMID:15616305; 5 more
- DEFA3 (defensin alpha 3): involved in, IDA in interaction with taxon 1028307 PMID:15616305; IDA in interaction with taxon 1280 PMID:15616305; IDA in interaction with taxon 1322345 PMID:15616305; IDA in interaction with taxon 46170 PMID:15616305; 2 more
- DEFA4 (defensin alpha 4): involved in, IDA in interaction with taxon 1028307 PMID:15616305; IDA in interaction with taxon 1280 PMID:15616305; IDA in interaction with taxon 1322345 PMID:15616305; IDA in interaction with taxon 46170 PMID:15616305; 4 more
- DEFA5 (defensin alpha 5): involved in, IDA in interaction with taxon 1028307 PMID:15616305; IDA in interaction with taxon 1280 PMID:15616305; IDA in interaction with taxon 1322345 PMID:15616305; IDA in interaction with taxon 46170 PMID:15616305; 7 more
- DEFA6 (defensin alpha 6): involved in, IDA in interaction with taxon 1028307 PMID:15616305; IDA in interaction with taxon 1322345 PMID:15616305; IDA in interaction with taxon 526980 PMID:15616305; IDA in interaction with taxon 1352 PMID:17088326
- DEFB103A (defensin beta 103A): involved in, IDA in interaction with taxon 1314 PMID:11085990; IDA in interaction with taxon 1352 PMID:11085990; IDA in interaction with taxon 287 PMID:11085990; IDA in interaction with taxon 46170 PMID:11085990; 7 more
- DEFB118 (defensin beta 118): involved in, IDA in interaction with taxon 83333 PMID:15033915; IDA PMID:33224970; IBA
- DEFB128 (defensin beta 128): involved in, IDA in interaction with taxon 1280 PMID:15625724; IDA in interaction with taxon 1313 PMID:15625724; IDA in interaction with taxon 287 PMID:15625724; IDA in interaction with taxon 562 PMID:15625724; 1 more
- DEFB132 (defensin beta 132): involved in, IDA in interaction with taxon 562 PMID:18343807
- DEFB4A (defensin beta 4A): involved in, IDA in interaction with taxon 1280 PMID:15625724; IDA in interaction with taxon 1313 PMID:15625724; IDA in interaction with taxon 562 PMID:15625724; IDA in interaction with taxon 562 PMID:19109182; 5 more
- GNLY (granulysin): involved in, IDA in interaction with taxon 1639 PMID:9756476; IDA in interaction with taxon 1773 PMID:9756476; IDA in interaction with taxon 5207 PMID:9756476; IDA in interaction with taxon 5476 PMID:9756476; 4 more
- H2BC11 (H2B clustered histone 11): involved in, IDA in interaction with taxon 1319 PMID:11859126; IDA in interaction with taxon 562 PMID:11859126
- H2BC12 (H2B clustered histone 12): involved in, IDA in interaction with taxon 562 PMID:15019208
- HAMP (hepcidin antimicrobial peptide): involved in, IDA in interaction with taxon 1280 PMID:11113131; IDA in interaction with taxon 1282 PMID:11113131; IDA in interaction with taxon 1319 PMID:11113131; IDA in interaction with taxon 5476 PMID:11113131; 1 more
- HMGN2 (high mobility group nucleosomal binding domain 2): involved in, IMP in interaction with taxon 287 PMID:16204630; IMP in interaction with taxon 5476 PMID:16204630
- HTN1 (histatin 1): involved in, IDA in interaction with taxon 5476 PMID:3286634; IBA
- HTN3 (histatin 3): involved in, IDA PMID:11083804; IDA PMID:11717389; IDA PMID:12711380; IDA PMID:15485849; 7 more
- KNG1 (kininogen 1): involved in, IDA in interaction with taxon 1280 PMID:12074933; IDA in interaction with taxon 287 PMID:12074933; IDA in interaction with taxon 5476 PMID:12074933; IDA in interaction with taxon 562 PMID:12074933; 1 more
- KRT6A (keratin 6A): involved in, IDA in interaction with taxon 1280 PMID:23006328; IDA in interaction with taxon 1314 PMID:23006328; IDA in interaction with taxon 208964 PMID:23006328; IDA in interaction with taxon 562 PMID:23006328; 2 more
- LCE3A (late cornified envelope 3A): involved in, IDA PMID:28634035
- LCE3B (late cornified envelope 3B): involved in, IDA PMID:28634035
- LCE3C (late cornified envelope 3C): involved in, IDA PMID:28634035
- LGALS3 (galectin 3): involved in, IDA in interaction with taxon 284593 PMID:16982911; IDA in interaction with taxon 294746 PMID:16982911; IDA in interaction with taxon 5476 PMID:16982911
- LTF (lactotransferrin): involved in, IMP in interaction with taxon 1055535 PMID:15155221; IDA in interaction with taxon 1169299 PMID:9727055; IDA in interaction with taxon 1322345 PMID:9727055; IDA in interaction with taxon 46170 PMID:9727055; 1 more
- LYZ (lysozyme): involved in, IDA in interaction with taxon 1169299 PMID:9727055; IDA in interaction with taxon 1322345 PMID:9727055; IDA in interaction with taxon 287 PMID:9727055
- MUC7 (mucin 7, secreted): involved in, IDA in interaction with taxon 1309 PMID:12543672; IDA in interaction with taxon 287 PMID:12543672; IDA in interaction with taxon 467705 PMID:12543672; IDA in interaction with taxon 4909 PMID:12543672; 7 more
- NPPB (natriuretic peptide B): involved in, IDA in interaction with taxon 1281 PMID:11410403; IDA in interaction with taxon 208964 PMID:11410403; IDA in interaction with taxon 224308 PMID:11410403; IDA in interaction with taxon 4932 PMID:11410403; 2 more
- NTS (neurotensin): involved in, IDA in interaction with taxon 1280 PMID:12074933; IDA in interaction with taxon 1351 PMID:12074933; IDA in interaction with taxon 287 PMID:12074933; IDA in interaction with taxon 562 PMID:12074933; 1 more
- PF4 (platelet factor 4): involved in, IDA in interaction with taxon 1423 PMID:10877842
- PGLYRP1 (peptidoglycan recognition protein 1): involved in, IDA in interaction with taxon 1280 PMID:16354652; IDA in interaction with taxon 1423 PMID:16354652; IDA in interaction with taxon 1579 PMID:16354652; IDA in interaction with taxon 226900 PMID:16354652; 1 more
- PGLYRP3 (peptidoglycan recognition protein 3): involved in, IDA in interaction with taxon 1280 PMID:16354652; IDA in interaction with taxon 1423 PMID:16354652; IDA in interaction with taxon 1579 PMID:16354652; IDA in interaction with taxon 176281 PMID:16354652; 3 more
- PGLYRP4 (peptidoglycan recognition protein 4): involved in, IDA in interaction with taxon 1280 PMID:16354652; IDA in interaction with taxon 1423 PMID:16354652; IDA in interaction with taxon 1579 PMID:16354652; IDA in interaction with taxon 176281 PMID:16354652; 3 more
- PPBP (pro-platelet basic protein): involved in, IDA in interaction with taxon 1280 PMID:10877842; IDA in interaction with taxon 1423 PMID:10877842; IDA in interaction with taxon 5207 PMID:10877842; IDA in interaction with taxon 562 PMID:10877842
- RPL30 (ribosomal protein L30): involved in, IDA in interaction with taxon 562 PMID:15019208
- RPS19 (ribosomal protein S19): involved in, IDA in interaction with taxon 562 PMID:15019208
- S100A12 (S100 calcium binding protein A12): involved in, IDA in interaction with taxon 562 PMID:11522286
- SEMG1 (semenogelin 1): involved in, IDA in interaction with taxon 287 PMID:18314226; IDA in interaction with taxon 562 PMID:18314226
- TAC1 (tachykinin precursor 1): involved in, IDA in interaction with taxon 1280 PMID:12074933; IDA in interaction with taxon 1351 PMID:12074933; IDA in interaction with taxon 287 PMID:12074933; IDA in interaction with taxon 5476 PMID:12074933; 2 more
- TOR2A (torsin family 2 member A): involved in, IMP in interaction with taxon 1280 PMID:24881665; IMP in interaction with taxon 1282 PMID:24881665; IMP in interaction with taxon 1404 PMID:24881665; IMP in interaction with taxon 1423 PMID:24881665
- XCL1 (X-C motif chemokine ligand 1): involved in, IDA in interaction with taxon 1280 PMID:12949249; IDA in interaction with taxon 562 PMID:12949249

Genes annotated directly: involved in, IBA (6):
- DEFB115 (defensin beta 115)
- DEFB125 (defensin beta 125)
- DEFB135 (defensin beta 135)
- DEFB121 (defensin beta 121)
- DEFB123 (defensin beta 123)
- STATH (statherin)

Further genes annotated to more specific terms (15):
- RNASE7 (ribonuclease A family member 7)
- GBP2 (guanylate binding protein 2)
- F2 (coagulation factor II, thrombin)
- PCYOX1L (prenylcysteine oxidase 1 like)
- ARG1 (arginase 1)
- DAO (D-amino acid oxidase)
- CTSG (cathepsin G)
- TREM1 (triggering receptor expressed on myeloid cells 1)
- GBP1 (guanylate binding protein 1)
- ELANE (elastase, neutrophil expressed)
- AZU1 (azurocidin 1)
- GBP7 (guanylate binding protein 7)
- GBP3 (guanylate binding protein 3)
- MPO (myeloperoxidase)
- GBP5 (guanylate binding protein 5)
